# hsa-let-7d-5p (part 2 of 4)

Organism: Homo sapiens
Source: DIANA-TarBase v9

Targets supported by HITS-CLIP, continued:
IKBKG, TLCD4, LRRC4B, PPM1L, PGP, CEPT1, PNLIPRP2, ACVRL1, CAMK1, GPRIN1, DACH1, TRIB2, MRPS5, PCGF6, ABCC11, DCP1B, HOXC11, ATP5MJ, C8orf48, FKBP1B, CCDC136, BEX2, CCNC, GRIP2, C6orf141,
RBMXL1, XKR8, ORM2, PLCL1, NENF, MARCHF1, ABCA1, HERPUD2, SERPINF1, RNF145, ADAMTS4, ENSG00000285245, ATAT1, ALKBH4, CREB3L1, LTN1, ENOPH1, CLTCL1, ARL2-SNX15, VPS36, GPR88, MED23, FBH1, CBR4, MRPS10,
ASTE1, MYO1E, ZNF784, GAP43, ENSG00000256349, ENSG00000203546, FRRS1L, TMEM132B, COX18, PNPT1, ENPP1, TPTEP2-CSNK1E, GOLIM4, MAGED4B, ANKRD1, SYP, MIPEP, ATXN7, RAB18, KYNU, RAB2B, ANAPC4, AFG3L2, MCF2L2, DUSP26,
ARMCX6, TBC1D9, TRAF3IP2, CA12, SYT1, CEP68, SETD3, MCCC1, PIBF1, OXTR, C5, NGLY1, AP4B1, METTL5, EXOC6, DKK1, ZMAT1, B3GLCT, COL4A5, DCLK2, IL17RC, PCDHGA9, LOC122455342, DRP2, CD28,
VAMP4, G0S2, ENSG00000285991, ZNF670, CHMP3, ENSG00000267059, VSTM4, INTS3, MCMDC2, ERICH1, ZNF616, HID1, TSEN2, PEF1, NDST3, CDH5, SLC41A3, ADAM11, ENSG00000214265, B4GALT4, USP13, RAB37, ZNF664, TMT1B, ZNF581,
DNAH11, PTPRT, TOMM40, HLA-DQB2, RNF181, ABI3, ESAM, STOML1, CREB3, TSPAN11, ADCY2, PLCG1, ELOVL4, LIN7A, SERPINA4, CBLB, DDX52, ZNF154, TRAPPC11, LMCD1, BRINP3, PPAN, ABCA5, INO80E, DACT3,
PCNT, MRFAP1L1, SMN1, GRIA2, ENSG00000284989, SPOCK2, KLF9, IL11RA, BMPER, USP45, ST8SIA3, ADGRB3, PGAM4, DHX36, GTF2E2, CD40, PSMB6, TOP3A, ADCYAP1R1, NECAB1, DTNB, TMEM8B, SLC32A1, NOS1AP, TMEM267,
PRSS2, NEK3, APLF, HARS1, SRSF5, ST6GAL2, EGR3, NKAIN2, C8orf44-SGK3, RASGRP2, KIF17, LOC128092250, TMEM106B, PRSS1, KCNA4, ZC3HC1, EIF4EBP1, GRM8, TBX2, ENSG00000291315, TDRD1, DDX39A, PRKD3, SLC26A4, SLIT2,
PCDHGC4, CAP2, RPL19, SMARCAL1, RAB3A, CDH2, DISP2, HDAC4, FAIM2, RNF185, DCUN1D4, POLG2, ZNF484, PRIMA1, TRIL, DIXDC1, ENSG00000285897, STUB1, TAF1A, UBE2J2, ENSG00000267740, SPATA6L, SNRPF, PABPC3, SDF2L1,
LCMT2, ANK3, NFRKB, THSD7A, SLC8A2, TNR, EEF1E1-BLOC1S5, INPP4A, EGR4, DNAL4, PACS2, DOCK11, DGCR2, FAM124A, LYPD5, NRBF2, LAMA2, CHL1, ZC2HC1A, CCDC71, SLC44A3, MPDU1, OLFM4, MICU3, GRHL3,
ENSG00000288725, LTB4R2, SNX21, DUSP14, RNF228, OR10H2, PBK, HMGN3, SYNGR1, CYBC1, ETFB, ZNF76, PAK5, ZFYVE19, MYPOP, MELK, PGLS, CERK, LHX9, INHBB, UGDH, ADH4, PREX2, RPL4, SUV39H1,
IFI27L2, NOS1, PSMB5, DENR, MYOCD, PRRT2, KAT14, CADPS2, TESPA1, CLEC2L, SPECC1L-ADORA2A, TMTC1, RIPK4, B3GAT1, SHC4, TAF11, TPX2, RSC1A1, NDUFAF7, AVPI1, GABRA1, SRD5A3, CEMIP, ZNF70, ENSG00000267168,
PBXIP1, ENSG00000288721, MORC3, MPDZ, LOXL3, ZNF831, NGF, TIGD7, RAD23B, FAM149B1, SYNDIG1, SLC15A3, ZNF326, HTR1E, CNTNAP3, TENM2, POLA1, ENSG00000285446, DZANK1, GRPEL1, CELF3, RBFOX1, AHCYL1, ENSG00000258064, ENSG00000286235,
SLC4A4, FGGY, ACP2, UBAC1, DGKA, RPUSD2, IFT56, NAA35, TMEM106A, DNAJC2, PAN3, NCAPH2, KCNH7, ATF7-NPFF, GLRX3, SCN2A, NT5C1A, MYCN, ZNF189, ZNF32, LAPTM5, GMPR2, COL8A1, TALDO1, GABRG2,
P2RY11, GPR68, HHEX, MAGEE1, IFT54, SLITRK4, ENSG00000262660, AFF3, DUSP18, NIPSNAP3A, C6orf89, AIF1L, TIAL1, DPM1, SDF4, MRPL35, CBLC, C4orf33, NIPAL2, GHR, TANK, MAB21L3, A4GALT, SUPT20H, SPTBN4,
STARD10, SMIM17, B3GALT1, ENSG00000286239, SLC25A30, CERS1, A1CF, NDUFA1, ENSG00000268193, SYT9, VARS2, FRMD3, SUN1, USP53, RHOBTB1, TSNAX, NAGPA, MPPED1, RNASEH2A, STX7, C2CD2, MTMR7, ARPC2, SHMT1, DCAF11,
RANBP6, ARHGEF3, CPT1B, FGF14, SMIM3, MFGE8, KCNA1, ADCY4, TP53RK, RFC2, DLX2, TARS2, PLPPR1, SH2D3C, CEBPZ, ENSG00000285827, ARHGDIG, RIPK1, ARL1, RNF8, RPP30, LOC128031837, NCK1, MMP2, MR1,
DNM3, SORBS2, MERTK, PI16, LMBRD2, ADGRG2, ZNF160, CAMK2A, TDP2, WDR75, ZC3H11C, RANBP1, FRRS1, BCL11B, CPN2, TIMCC, CCDC186, LIX1, TBKBP1, ENSG00000250349, ENSG00000263620, GRIK3, HRH4, STS, GLUD2,
EIF6, EZH1, HDHD3, PARP4, SLC35D2-HSD17B3, TTR, SLC7A14, CWF19L2, GABBR2, ZNF528, KCNT2, MYOM3, FGF1, ATP11C, ABHD16A, UQCRC2, TMCC3, SKIC8, MAGED2, FHL1, TMEM87B, PPFIA2, AGO4, PCDHGB7, PPP2R5E,
RNF141, AIFM2, ANKRD18A, ZC3H11A, FANCF, MESP1, NEUROG2, WDPCP, COQ8A, BRME1, SNX29, XXYLT1, NSUN5, ARL13B, SLC9C2, ENSG00000286001, USP51, SLCO1A2, NR2C1, FKBPL, DYNC2I1, GTF2F2, MATN2, CDK7, PC,
ZBED8, ZNF419, ENG, FGF11, CCNDBP1, HAUS1, ZHX1-C8orf76, STEAP4, ATP5PO, RHOJ, GPD1, ZRANB3, DGKB, ADAM12, CACNG2, LOC122539214, PCDHA6, INMT-MINDY4, PTGER2, SSU72, SCFD1, CDK17, TXNDC15, PDE7A, IL1RAP,
CBARP, CPT2, DLG3, CHML, VXN, POMP, MCUB, WWC2, BCL2L2, FKBP3, PPP1R26, C1QL2, RWDD4, BLOC1S5, ZNF732, VASH2, ZHX1, NTNG1, CDK14, GABARAPL1, HLA-DQB1, RSPRY1, USP44, ZNF224, TBC1D30,
NPR1, KLHL41, SAXO6, PTPDC1, ENSG00000283761, SNX19, CRYAB, RFTN2, KEAP1, ZDHHC22, OPHN1, TFB2M, CSF1R, ISLR, TARBP1, CEP112, DLX3, SLC45A1, COXFA4L3, ZNF383, PEX5, PRELP, EIF4E, BBOX1, ECH1,
CRADD, DNAH9, PCDHGB1, APC2, GEMIN4, C11orf87, TAF13, RPS10-NUDT3, TCEAL4, ANXA2, PTDSS1, GPM6B, HPS3, POU2F3, APOO, LAMB2, HBA1, NCAN, ENSG00000256646, ATP13A4, IFI35, RPS6KA3, ATXN7L2, SGIP1, SYNPO2L,
FAM161B, WDTC1, ATF1, KLHL13, LPCAT2, SPRY3, KLHL3, PRPH2, SLC39A6, ZCRB1, TBC1D12, HDAC11, PSMB8, STAMBP, EPB41L4B, GASK1B, RNF135, ADGRL4, L3MBTL4, VPS50, ENSG00000272916, COL14A1, ENSG00000266953, TMBIM1, C1QC,
TMEM176A, RBM14-RBM4, IDS, ADAMTS5, PER3, SENP1, CGNL1, LGR5, LRGUK, PTPRD, PDZD2, SDS, EME1, APOL1, CUL1, ZNF654, ZFYVE1, SAA4, ANGPTL2, THNSL1, PCDHB13, PAK1IP1, DNAH2, ANKMY2, IL1R1,
PHTF1, KCNC2, XKR4, FOXO1, MPPE1, GPR4, RIC3, ENSG00000289720, STK16, GNA15, ATP7B, RAI14, USP27X, MAP2K1, NIPSNAP3B, RBM20, RCCD1, HTR2A, HHATL, RNF112, TANGO6, CXCL12, ITGB6, CLDN5, GNB5,
SQLE, CTBS, SELENOF, MFAP5, REEP1, ZNF736, IRF9, SMIM14, FMN2, RCAN1, MEA1, DZIP1, MAP3K8, DHX57, SPCS1, SWT1, PAK3, SLC30A3, TIAM2, NOL3, DTWD2, ENSG00000285816, TRPC1, CSE1L, FILIP1,
CCN5, AQP4, SCN1A, SEC22B, PEAK3, DPY19L2, ARL4C, ZNF566, WARS2, UBA7, ENTREP2, BARD1, MCPH1, CAT, ENSG00000260729, RHOH, MALRD1, IL17RA, NCALD, ENOSF1, NMNAT2, ZNF793, GPR173, CYSLTR1, HAS1,
GTF2A2, FGD4, GCNT2, SERF1B, GPRASP3, SRSF12, TAF4B, DARS2, FOXG1, ETNPPL, ENSG00000276087, ATP8A1, CACNG5, MOBP, PAPSS2, TBCEL, ARMC1, FKBP8, PREX1, TMLHE, ENSG00000284820, CADM3, POTEF, LIN7C, IL34,
MEGF10, MIF4GD, RP2, MAN2B1, COA7, ENSG00000290149, HEBP1, NDUFB5, ENTPD3, ZNF296, FASTKD1, ADAMTS14, MYRIP, SLC2A4RG, ENSG00000260272, LPIN2, RECQL, CIART, SEZ6, GPR37, CDCA7L, SULT1C4, OR3A2, SMN2, TM2D1,
DGAT1, NEXMIF, ENSG00000285982, RPL26, MRPL58, PIGR, SLC6A13, ENSG00000255339, LIPG, LRP2, RNF207, RAB9A, MYOC, LONP1, TMEM35A, PCDHGB4, LEO1, CARMIL1, ZKSCAN3, AGPAT4, IDH2, LURAP1L, PERM1, NSG1, DLGAP1,
SMYD1, NTRK3, LRRCC1, TMEM171, TNNT2, RPL34, KLHL29, GHDC, COG7, PLAT, ALOXE3, LINC02210-CRHR1, SEMA3B, HS3ST5, C1QL4, KATNBL1, SLC23A2, FAM13C, GEM, TPTE, REV1, LRRC61, ZDHHC1, IL1RAPL2, INSYN1,
ZNF408, RTKN2, TMEM185B, MCF2, KAT2B, GLB1L3, FAM131B, GAREM2, KIAA1549L, THRB, FBP1, ZNF527, SCGB2B2, CACNA2D3, ARHGAP45, SIX1, PCDHAC1, ANKRD45, AFF2, FST, ZNF500, HADHB, HAPLN4, ATP6V1C1, FGFR3,
DNAJC17, SAMD4A, NXPE3, SLF1, ZNF611, SCN4B, PPIC, SALL2, PKIA, CHRM2, DDX46, DDX19B, RILPL1, GNL2, UNC79, GPR176, SLC67A2, ALKBH8, CTNS, ROR1, TMOD1, FOXL2NB, ASCC1, C9orf40, ZBTB9,
EMC7, CIAO3, ART3, PCDHA11, RBFOX3, PLN, NCOA4, ENSG00000264324, NCAPD3, TFB1M, VSTM5, PPAT, ENSG00000269693, EIF3D, CACNA1A, ENSG00000257411, TRPC5, CCT5, IFT172, CXCL5, DHX16, ENSG00000260537, TECPR2, ENSG00000258790, NDUFB7,
XIRP2, RBM41, ENSG00000266086, IMPACT, ME1, RAP1B, RWDD2A, CNTNAP4, ZNF564, TLR3, NDRG2, FBXL5, CYRIA, APLP1, WNK3, CACNG4, CLIP4, BMP1, MYO6, SH3GL3, DNAJB2, ZNF23, PCCB, ZFAND2A, SAMD10,
XKRX, ATXN7L1, KCNJ4, SUPT16H, ADAMTS2, CHRNB2, MOG, MT3, ADCY5, LYRM1, CALN1, ANKRD34C, CENPU, SACK1B, ENSG00000285953, TCP11L2, KCNK10, SYNPO2, PSMD9, PCDHB4, TM9SF1, FKBP14, PSMC3, AFAP1L1, MAPK1IP1L,
CX3CL1, PCDHGA3, PRORP, PYURF, F2R, PLEKHH1, GPS2, ZNF721, STMN4, STMN2, DSE, GPC5, C2CD4A, ENSG00000289690, MAP3K10, ZNF384, LYPLA2, PRKRIP1, CDKL5, SLC4A8, RMI1, POU3F2, FGD6, EIF3F, CSMD2,
DPP10, DNAJB1, TACSTD2, VSNL1, ENSG00000258529, BLOC1S5-TXNDC5, SPAG5, IK, MYH11, EFL1, ASH2L, CCL7, SRC, TDRD7, SHROOM4, GRIN1, FMO5, PRKN, FIBIN, NFX1, ADAT2, TRIM26, ADCY8, ATE1, MAP3K1,
SFPQ, STX1B, UBR1, SEC14L5, CLCN4, CRTAC1, CD200, FBN1, CLK3, GRM1, PIGZ, HOXA11, B3GALNT1, PDGFC, ENSG00000254553, STXBP4, ENSG00000285943, CASP6, LACTB, FBXW5, CCDC15, TMEM121B, SEMA4D, FBXO43, TIRAP,
NEURL1, MAP7D2, ENSG00000257390, TRAM1L1, BCAS1, DEPDC1B, IMPA1, PDE8A, MTRES1, C1QA, GPS1, TSTD2, RAMACL, PHYKPL, RGS4, THAP2, ABRACL, STT3B, NIBAN1, WDR36, COG6, CCDC117, ABCC5, ACTRT3, DPY19L3,
NEK10, ANK2, TATDN3, EXOSC1, SPNS2, PKDCC, HMGN5, MRGPRF, FAR2, ZBTB43, TTF1, CACHD1, LYPD6, ERBB4, FSIP1, KLHDC2, NUDT18, USP2, DHPS, PDGFRA, ANO3, SPSB1, OSBPL1A, GOLGA7B, ILK,
F10, GOLGA5, GAL3ST1, GABRA4, TVP23C-CDRT4, FCHSD2, ZFAT, PRMT5, AGR2, DAGLA, CACTIN, UCHL5, PRKD1, GUF1, GALNT17, GRM3, OLFML2A, FAM219B, PTPMT1, RHBDL1, PCYT2, KDM1B, ASF1A, KIAA1191, ITIH3,
RPGRIP1L, AFG2B, CSGALNACT1, ADAMTS15, SGCG, HAGH, ZNF662, RAB22A, P2RX7, FZD2, OAZ1, ZNF10, BBS1, JAM2, PTPRN2, FAM169A, CNTN2, NRIP2, SPTY2D1, HABP4, IQCE, NTMT1, ACSS2, SMOC2, MYDGF,
FOCAD, DDR2, CRISPLD2, YIPF5, TSPAN7, CNTNAP2, GDPD1, SMIM10L1, TUBD1, ATP5MK, RARB, SYS1-DBNDD2, SEPTIN7, MACO1, ZNF169, ENSG00000289747, RNF152, EID3, DHRS2, LMTK3, ARHGEF10, TOX3, HBA2, CNTNAP5, H2BC26,
BFSP1, MSANTD3, PRRC2B, HERC4, TAP2, KLHL7, XKR7, PCDHA2, DDX10, MRPL2, DOC2B, TMEM59L, PTP4A1, REXO5, HS6ST3, TBC1D19, CPM, AP5M1, ALDOA, ABCG1, YBX1, ABCA13, HDIP1, ISG15, ELMOD1,
EPHA3, PCDH9, LRRC7, VAV3, CHM, THEM4, SPECC1, DDN, PKP2, NUB1, PSMA6, COL24A1, DEPTOR, ZC3H10, OSBPL10, ZNF35, SNX16, TF, OPTN, LCMT1, ELMO1, C1S, CDC20, ARHGEF18, COPS3,
NPM3, ADRA2A, SIAH3, ART4, CA8, ENSG00000268083, ACAP2, NDST2, NALCN, SEMA3C, AKAP9, BTN3A1, ARNT2, ASS1, RPL32, HSPA4L, ARFRP1, GRIA3, NR3C2, GLB1L2, GRHPR, TMEM143, CSPG5, UBE2V1, TMEM132C,
RPS6KA6, ARMCX3, COL4A3, BCAR1, SCUBE3, ALDH5A1, LPAR5, BYSL, TTC1, LIPT2, ANKRD6, NEU1, ZNF329, LRRC47, RAC1, TRUB1, HERC6, CHRDL1, SCAND1, HPX, RNF7, SLC38A6, IRX4, HDHD2, BEND6,
RAP2A, CHRM1, TUBGCP5, LAMA4, HLA-DRB1, HOMEZ, PTX3, PDS5B, CRHR1, FYCO1, SNRNP27, CAPN5, ENSG00000289517, NMT2, PHF2, ENSG00000173867, INSM1, SMIM1, LSR, TAFA1, SIX4, TMEM175, SENP7, STX16-NPEPL1, NID2,
ACTR3, PRKCD, HMG20A, TMEM150C, TEDC2, ARHGAP10, UACA, PTPN5, UNC13C, PRXL2A, SNX27, WDR31, ENSG00000283228, LIMS1, LMTK1, COL15A1, SEMA5B, UBOX5, CREG1, TTC4, SARS1, TRNT1, UBE2E2, RUMY4, FGF13,
CABS1, CTTNBP2NL, MYH6, GGT7, RAMAC, ERG, TRIM63, PRKCZ, CEP152, C1orf56, DUSP19, DYRK1B, AK5, KIF5A, CTNNBL1, MECOM, HARBI1, TEK, SERPING1, H2AJ, HHIP, IGFBP5, METAP1, ZFP14, TIGD1,
RAB23, PHYHIP, UST, MRM3, MTG1, PCYT1B, POP7, ENSG00000264813, PKIB, RWDD3, KLF7, BET1, GAD2, RNF180, TRIM68, HTR2C, CAMK1G, ACOX1, SLC2A6, ACTA2, ZFY, NPTX1, NBAS, MTMR9, SLC67A1,
RAB40B, TPD52L1, KATNIP, SULT2B1, DCTN6, TDRD3, ZBTB18, UTP14A, SHISA2, SEMA3E, MSI1, DNER, C1QTNF3, ANTXR2, ADARB2, ERI3, UBE2T, SLIRP

Targets supported by HITS-CLIP, PAR-CLIP (4790):
AAAS AARS1 AASDHPPT ABCA12 ABCA2 ABCA3 ABCB7 ABCC1 ABCC10 ABCC4 ABCD3 ABCD4 ABCE1 ABCF1 ABCF2 ABCG4 ABHD10 ABHD12 ABHD13 ABHD14A ABHD14B ABHD15 ABHD17B ABHD17C ABHD2
ABHD4 ABI2 ABL1 ABLIM1 ABLIM3 ABR ABRAXAS2 ACACA ACAP3 ACBD6 ACER2 ACER3 ACIN1 ACKR3 ACLY ACO2 ACOT7 ACP5 ACSL1 ACSL3 ACSL4 ACSL5 ACTA1 ACTB ACTC1
ACTG1 ACTL6A ACTN1 ACTR1A ACTR1B ACTR5 ACVR1 ACVR1B ACVR2A ACVR2B ADAM10 ADAM17 ADAM19 ADAMTS1 ADAR ADAT1 ADCK1 ADCY1 ADCY6 ADCY9 ADD1 ADD2 ADGRA2 ADGRA3 ADGRE5
ADGRG1 ADGRG6 ADGRL1 ADGRL2 ADIPOR1 ADIPOR2 ADISSP ADM2 ADNP2 ADORA1 ADORA2B ADPRH ADPRHL1 ADRB1 ADRB2 ADRM1 ADSL AEBP2 AEN AFAP1 AFAP1L2 AFF1 AFF4 AFTPH AGAP1
AGAP2 AGAP3 AGL AGO1 AGO2 AGPAT1 AGPAT2 AGPAT3 AGPAT5 AGRN AHCTF1 AHCY AHDC1 AHNAK2 AHSA1 AIFM1 AIMP2 AJM1 AK4 AKAP1 AKAP10 AKAP12 AKAP13 AKAP8 AKAP8L
AKT1S1 AKT2 AKT3 ALAS1 ALCAM ALDH18A1 ALDH1A3 ALDH3A2 ALDH4A1 ALDH6A1 ALDH9A1 ALG10B ALG8 ALMS1 ALOX5AP ALPK3 ALS2 AMBRA1 AMD1 AMDHD2 AMER1 AMFR AMIGO1 AMIGO2 AMMECR1L
AMOTL1 AMPD2 AMZ2 ANAPC13 ANAPC7 ANGEL1 ANKFY1 ANKH ANKHD1-EIF4EBP3 ANKIB1 ANKLE2 ANKRA2 ANKRD10 ANKRD11 ANKRD12 ANKRD13C ANKRD17 ANKRD18B ANKRD28 ANKRD40 ANKRD46 ANKRD49 ANKRD50 ANKRD9 ANKS1A
ANKZF1 ANLN ANO10 ANO6 ANO8 ANP32A ANP32E ANPEP ANTXR1 ANXA1 ANXA11 ANXA3 ANXA5 ANXA7 AOC2 AP1B1 AP1G1 AP1G2 AP1M1 AP1S1 AP2A1 AP2B1 AP2S1 AP3B1 AP3M1
AP3M2 AP3S1 AP3S2 AP5B1 AP5S1 APAF1 APBA1 APBB2 APC APEX1 APEX2 APH1A APLP2 APMAP APOOL APP APPBP2 APPL1 AQR AR ARAP1 ARAP2 ARAP3 ARCN1 AREG
ARF1 ARF3 ARF4 ARF6 ARFGAP1 ARFGEF1 ARFGEF3 ARGLU1 ARHGAP1 ARHGAP11A ARHGAP12 ARHGAP17 ARHGAP18 ARHGAP21 ARHGAP26 ARHGAP28 ARHGAP29 ARHGAP31 ARHGAP32 ARHGAP33 ARHGAP35 ARHGAP39 ARHGAP5 ARHGDIA ARHGEF1
ARHGEF11 ARHGEF12 ARHGEF16 ARHGEF17 ARHGEF26 ARHGEF7 ARID1A ARID1B ARID3A ARID3B ARID4A ARID5B ARIH2 ARK2C ARK2N ARL14EP ARL2 ARL2BP ARL3 ARL4D ARL5A ARL5B ARL6IP1 ARL6IP5 ARL6IP6
ARL8B ARMC6 ARMC8 ARMH3 ARNT ARPIN ARRB1 ARRB2 ARSJ ARSK ASAH1 ASAH2 ASAP1 ASAP2 ASB1 ASB13 ASB7 ASCC2 ASCC3 ASF1B ASH1L ASIC1 ASNS ASPH ASPHD1
ASPHD2 ASPM ASPNAT ASTN2 ASXL1 ATAD2 ATAD2B ATF2 ATF3 ATF4 ATF5 ATF6 ATF7 ATF7IP ATG101 ATG12 ATG13 ATG16L1 ATG2A ATG2B ATG4B ATIC ATL2 ATL3 ATM
ATMIN ATN1 ATOSB ATP10A ATP11A ATP13A1 ATP13A2 ATP1A3 ATP1B3 ATP2A3 ATP2B1 ATP2B4 ATP2C1 ATP5F1A ATP5F1B ATP5F1D ATP5MC1 ATP5PB ATP6AP1 ATP6AP2 ATP6V0A1 ATP6V0A2 ATP6V0B ATP6V1A ATP6V1B2
ATP6V1F ATP6V1G1 ATP6V1H ATP8A2 ATP8B2 ATP9A ATP9B ATRAID ATRN ATXN1 ATXN10 ATXN1L ATXN2 ATXN2L ATXN7L3 ATXN7L3B AUP1 AURKA AURKB AUTS2 AVL9 AXIN2 AZI2 B2M B3GAT3
B3GNT2 B4GALNT1 B4GALNT3 B4GALT2 B4GALT3 B4GALT5 B4GALT6 B4GAT1 BABAM2 BACC1 BACE2 BACH2 BAG3 BAG4 BAG6 BAHCC1 BAHD1 BAIAP2L1 BAK1 BANF1 BANP BAP1 BAZ1B BAZ2A BAZ2B
BBC3 BBS7 BBX BCAM BCAP29 BCAS2 BCAS3 BCDIN3D BCKDK BCL10 BCL2 BCL2L1 BCL2L11 BCL2L13 BCL6 BCL7B BCL9 BCL9L BCLAF1 BCOR BCORL1 BCR BCS1L BDNF BEND3
BEND4 BICD2 BICRAL BIRC2 BIRC3 BIRC5 BKGD BLOC1S2 BLOC1S4 BLTP1 BLTP3A BLTP3B BLVRA BMAL2 BMF BMI1 BMP2 BMP2K BMP4 BNC1 BOLA3 BOP1 BPNT2 BRCA1 BRCA2
BRD1 BRD10 BRD2 BRD3 BRD4 BRD8 BRF2 BRI3BP BRIP1 BRK1 BRMS1 BRMS1L BROX BRPF1 BRPF3 BRWD1 BRWD3 BSG BSN BTBD1 BTBD10 BTBD2 BTBD3 BTBD7 BTBD8
BTF3 BTF3L4 BTG3 BTN2A1 BTN3A2 BUD23 BZW2 C11orf24 C14orf119 C14orf132 C16orf46 C17orf58 C17orf75 C18orf32 C18orf54 C19orf47 C19orf53 C1orf198 C1orf21 C1orf226 C21orf91 C22orf39 C2CD2L C2CD3 C2orf68
C4orf46 C5orf15 C5orf24 C6orf120 C6orf132 C6orf136 C6orf47 C8orf76 C8orf82 C9orf72 C9orf78 CA2 CABIN1 CABLES2 CACNA1E CACNA1H CACNA2D2 CACNB2 CACNB4 CACUL1 CAD CALCOCO2 CALM1 CALR CALU
CAMK4 CAMKK2 CAMSAP2 CAMSAP3 CAMTA2 CAND1 CANT1 CANX CAP1 CAPG CAPN15 CAPN2 CAPN7 CAPRIN2 CAPZA1 CAPZB CARD8 CARF CARHSP1 CARNMT1 CASC3 CASKIN2 CASP3 CASP7 CASZ1
CAV1 CBFA2T2 CBFA2T3 CBLL1 CBX2 CBX5 CBX6 CCAR2 CCDC174 CCDC25 CCDC47 CCDC50 CCDC6 CCDC82 CCDC85C CCDC88A CCDC88C CCDC93 CCDC97 CCNB1 CCNB2 CCND2 CCND3 CCNE2 CCNF
CCNH CCNI CCNJ CCNK CCNL1 CCNT2 CCNY CCP110 CCSER1 CCT6A CCT8 CD109 CD151 CD164 CD200R1 CD226 CD276 CD2AP CD44 CD46 CD47 CD59 CD63 CD68 CD81
CD82 CD9 CDC16 CDC23 CDC25B CDC27 CDC34 CDC40 CDC42BPA CDC42EP2 CDC42EP4 CDC42SE1 CDC50A CDC50B CDC5L CDC6 CDC73 CDCA2 CDCA8 CDH1 CDH24 CDIN1 CDIP1 CDIPT CDK1
CDK16 CDK18 CDK19 CDK20 CDK4 CDK5R1 CDK5RAP1 CDK6 CDK8 CDK9 CDKAL1 CDKN1A CDKN3 CDR2L CDS2 CDT1 CDYL CEBPB CEBPG CECR2 CELF1 CELF2 CELSR1 CELSR2 CELSR3
CEMIP2 CENPF CENPL CENPN CENPO CENPV CEP120 CEP135 CEP164 CEP170 CEP20 CEP290 CEP295 CEP350 CEP44 CEP55 CEP57L1 CEP85 CEP85L CERCAM CERS4 CERS6 CERT1 CFAP20 CFAP263
CFAP97 CFL2 CFLAR CGN CHAC1 CHAF1A CHCHD1 CHCHD10 CHCHD2 CHCHD6 CHD2 CHD3 CHD5 CHD6 CHD7 CHD8 CHD9 CHEK1 CHERP CHID1 CHKA CHMP1A CHMP1B CHMP2B CHMP7
CHN1 CHORDC1 CHPF CHPT1 CHRAC1 CHRNB1 CHST11 CHST12 CHST14 CHST15 CHST3 CHST9 CHSY1 CHTF18 CHTF8 CHTOP CHUK CIAO2A CIPC CIRBP CISD2 CISD3 CISH CIT CITED2
CIZ1 CKAP2 CKAP2L CKAP5 CKB CKS2 CLASP1 CLASP2 CLCN3 CLCN5 CLCN7 CLDN1 CLEC16A CLIC5 CLINT1 CLIP1 CLK2 CLMN CLN3 CLN6 CLOCK CLP1 CLPB CLPTM1L CLPX
CLSTN1 CLSTN3 CLU CLUH CMIP CMKLR1 CMTM4 CMTM6 CMTM8 CMTR1 CMYA5 CNBP CNDP2 CNKSR1 CNKSR3 CNNM1 CNNM2 CNNM3 CNNM4 CNOT1 CNOT11 CNOT12 CNOT3 CNOT4 CNOT6
CNOT7 CNOT8 CNOT9 CNP CNPPD1 CNST CNTNAP1 COA1 COG1 COG5 COG8 COL1A1 COL3A1 COL4A2 COL6A1 COL6A2 COLGALT1 COMMD9 COMT COPA COPB2 COPG2 COPS2 COPS6 COPS7A
COPS7B COQ10B COQ4 CORO1A CORO1C CORO7 COTL1 COX10 COX14 COX5A COX6B1 COX6C COXFA4 CPA4 CPD CPEB3 CPEB4 CPNE1 CPNE3 CPNE8 CPPED1 CPS1 CPSF1 CPSF2 CPSF3
CPSF6 CPSF7 CPT1A CPT1C CR2 CRACD CRAMP1 CRB3 CRBN CRCP CREB1 CREBL2 CREBRF CRELD2 CRIM1 CRIP1 CRKL CRLF3 CRTAP CRTC1 CRTC2 CRTC3 CRY2 CRYBG1 CS
CSDE1 CSF1 CSF3 CSGALNACT2 CSMD1 CSMD3 CSNK1A1 CSNK1E CSNK1G1 CSNK2A1 CSPG4 CSPP1 CSRNP2 CSRNP3 CSRP1 CST3 CSTB CSTF2T CT83 CTC1 CTCF CTDSP2 CTDSPL CTDSPL2 CTHRC1
CTNNB1 CTNNBIP1 CTNND1 CTNND2 CTPS1 CTPS2 CTSB CTSC CTSD CTSF CTSL CTXN1 CUEDC1 CUL2 CUL3 CUL4B CUL5 CUTA CUX2 CWC27 CXADR CXCR4 CXXC4 CYB561 CYB5A
CYB5D1 CYB5R1 CYB5R3 CYB5R4 CYCS CYFIP1 CYFIP2 CYP2U1 CYP51A1 CYRIB CYTH1 CYTH3 DAAM1 DAB2 DAB2IP DAD1 DAG1 DALRD3 DAP3 DAXX DAZAP2 DBF4 DBN1 DBNDD1 DBNDD2
DBT DCAF1 DCAF10 DCAF15 DCAF17 DCAF7 DCAF8 DCAKD DCBLD1 DCC DCK DCLRE1A DCLRE1B DCP1A DCP2 DCPS DCTN1 DCTN3 DCTN4 DCTN5 DCUN1D1 DCUN1D2 DCUN1D3 DCUN1D5 DDAH1
DDB1 DDHD1 DDR1 DDX1 DDX17 DDX21 DDX24 DDX39B DDX3X DDX3Y DDX42 DDX49 DDX5 DDX50 DDX56 DDX6 DECR2 DEDD DEF6 DEGS1 DELE1 DENND11 DENND1B DENND2B DENND4A
DENND4B DENND4C DENND5A DENND5B DENND6A DEPDC1 DEPDC5 DERL1 DERL2 DESI2 DFFA DGKD DGKH DHCR24 DHCR7 DHDDS DHTKD1 DHX29 DHX30 DHX33 DHX38 DHX40 DHX9 DIAPH1 DIAPH2
DICER1 DIDO1 DIP2A DIP2B DIP2C DIPK1B DIRAS1 DIS3L DLD DLG1 DLG5 DLGAP4 DLST DMAC2 DMAP1 DMPK DMTF1 DMTN DMWD DMXL1 DMXL2 DNA2 DNAAF5 DNAH6 DNAJA2
DNAJA3 DNAJB12 DNAJB14 DNAJB5 DNAJB9 DNAJC1 DNAJC10 DNAJC11 DNAJC13 DNAJC14 DNAJC16 DNAJC27 DNAJC3 DNAJC5 DNAJC6 DNAJC7 DNAJC8 DNM2 DNMBP DNMT1 DNMT3A DNMT3B DOCK1 DOCK3 DOCK6
DOCK7 DOLK DOLPP1 DOP1A DORIP1 DOT1L DPAGT1 DPF1 DPH1 DPM2 DPP3 DPP8 DPP9 DPY19L1 DPY19L4 DPYD DPYSL2 DPYSL3 DPYSL5 DR1 DROSHA DSC2 DSEL DSP DTD1
DTD2 DTL DTWD1 DTX1 DTX2 DUS1L DUSP12 DUSP16 DUSP28 DUSP3 DUSP4 DUSP7 DUSP8 DVL3 DXO DYNC1H1 DYNC1LI2 DYNC2I2 DYNLL2 DYRK1A E2F2 E2F3 E2F6 E2F7 EAF1
EARS2 ECD ECE1 ECHDC1 ECPAS ECT2 EDA2R EDC3 EDC4 EDEM1 EDEM2 EDEM3 EDF1 EDIL3 EDRF1 EEA1 EEF1A1 EEF1A2 EEF1AKMT4 EEF1E1 EEF2K EEIG1 EFCAB12 EFCAB14 EFEMP1
EFHD1 EFHD2 EFNA1 EFNA3 EFNB2 EFR3A EFR3B EFTUD2 EGFR EGLN1 EGLN2 EHD1 EHD2 EHD4 EHF EHMT2 EI24 EID1 EID2 EIF1AD EIF1B EIF2A EIF2AK1 EIF2AK4 EIF2B1
EIF2B2 EIF2B4 EIF2S1 EIF2S3 EIF3B EIF3C EIF3E EIF3H EIF3I EIF3J EIF3K EIF4A3 EIF4ENIF1 EIF4G1 EIF4G3 EIF5 EIF5A EIF5A2 EIF5B ELAC2 ELAPOR1 ELAVL1 ELF1 ELF2 ELF3
ELF4 ELFN1 ELFN2 ELK1 ELK3 ELK4 ELL ELL2 ELL3 ELMOD2 ELOA ELOF1 ELOVL1 ELOVL5 ELOVL6 ELOVL7 ELP1 ELP2 ELP5 EMC1 EMC10 EMC2 EMC3 EMC4 EMC6
EMD EME2 EML3 EML4 EMP1 EMP2 EMSY ENAH ENO1 ENO2 ENPP5 ENSG00000111780 ENSG00000198211 ENSG00000241489 ENSG00000249209 ENSG00000254692 ENSG00000268533 ENSG00000270299 ENSG00000284292 ENSG00000285304 ENSG00000285526 ENSG00000286268 ENTPD4 ENTPD6 ENTR1
ENTREP3 EOGT EP300 EP400 EPAS1 EPB41 EPB41L1 EPC1 EPC2 EPHA1 EPHA2 EPHA5 EPHB2 EPM2AIP1 EPN1 EPN2 EPPK1 EPS15 EPS15L1 EPS8 ERAP2 ERBB2 ERBB3 ERBIN ERC1
ERCC1 ERCC3 ERCC4 ERCC6 ERCC6L2 ERF ERG28 ERGIC1 ERGIC2 ERLIN1 ERLIN2 ERMARD ERN1 ERP29 ERV3-1 ERVK3-1 ESPL1 ESRP1 ESRP2 ESYT1 ETF1 ETFDH ETHE1 ETNK1 ETNK2
ETS2 ETV1 ETV3 ETV5 EVI5 EVPL EXD2 EXO1 EXOC4 EXOSC10 EXOSC9 EXPH5 EXT2 EXTL2 EXTL3 EYA3 EZH2 EZR F11R F2RL1 FA2H FADS1 FADS2 FADS3 FAM120B
FAM120C FAM133A FAM135A FAM13B FAM162A FAM168A FAM168B FAM171A1 FAM171B FAM193A FAM193B FAM199X FAM204A FAM20B FAM217B FAM219A FAM220A FAM222B FAM234B FAM241A FAM241B FAM32A FAM43A FAM8A1 FANCA
FANCI FANCL FANCM FAR1 FARSB FASN FASTKD2 FASTKD4 FAT1 FAT4 FAXC FBLN1 FBLN5 FBRS FBXL14 FBXL18 FBXL19 FBXL20 FBXO10 FBXO22 FBXO28 FBXO30 FBXO38 FBXO42 FBXO7
FBXO8 FBXW2 FBXW7 FCHO2 FCHSD1 FDFT1 FDPS FDX1 FECH FEM1B FEM1C FEN1 FERMT2 FERRY3 FGF12 FGFR4 FGFRL1 FH FHDC1 FHIP1B FHL3 FHOD1 FIP1L1 FIS1 FITM1
FITM2 FIZ1 FKBP10 FKBP1A FKBP1C FKBP4 FKTN FLAD1 FLCN FLII FLNB FLNC FLOT1 FLRT2 FLRT3 FMNL1 FMNL2 FMNL3 FNBP1 FNBP1L FNBP4 FNDC3A FNDC3B FNIP1 FNIP2
FNTB FOS FOSB FOXA1 FOXC1 FOXJ2 FOXJ3 FOXM1 FOXN2 FOXO3 FOXP1 FOXP2 FOXP4 FOXRED1 FRAS1 FREM3 FRMD4A FRMD6 FRS2 FRY FRYL FSBP FSD1L FSTL3 FSTL5
FTO FUBP1 FUBP3 FURIN FUS FUT4 FUT8 FXN FXR1 FXR2 FXYD5 FYN FZD1 FZD10 FZD3 FZD4 FZD5 FZD6 FZD7 FZD8 FZR1 G2E3 G3BP1 G3BP2 G6PC3
G6PD GAA GAB1 GAB2 GABARAP GABPB1 GABRB3 GABRQ GAK GALC GALK1 GALNT10 GALNT12 GALNT18 GANAB GAPVD1 GAREM1 GARRE1 GAS1 GAS2L3 GAS6 GAS7 GATA2 GATAD2A GATAD2B
GATB GATC GBA1 GBF1 GBP2 GCAT GCFC2 GCH1 GCLM GCN1 GCOM1 GDAP2 GDE1 GDF11 GDI1 GDPD5 GEMIN5 GEN1 GET3 GFER GFM1 GFOD1 GFPT1 GFPT2 GFRA2
GGA1 GGA3 GHITM GID4 GID8 GIGYF1 GIGYF2 GINS1 GIPC1 GIT1 GJB2 GJC1 GLB1 GLCCI1 GLCE GLE1 GLG1 GLI2 GLIPR2 GLIS2 GLIS3 GLMN GLOD4 GLP2R GLS
GLT8D1 GLTP GLUD1 GLUL GLYR1 GM2A GMEB1 GMFB GMIP GMNN GMPPA GMPS GNA11 GNA12 GNA13 GNAI1 GNAI2 GNAL GNAQ GNAS GNB1 GNB2 GNB4 GNE GNG12
GNG4 GNG5 GNL1 GNL3 GNPAT GNPNAT1 GNPTAB GOLGA3 GOLGA4 GOLGA8A GOLGB1 GOLM2 GOLPH3 GOLPH3L GOLT1B GON4L GORASP2 GOSR1 GOSR2 GOT2 GPALPP1 GPAT3 GPAT4 GPATCH11 GPATCH2
